Gene list: BL7142 (CCDC43)
Species: Homo sapiens
Database: Harmonizome dataset NURSA Protein Complexes
Set type: protein complex
Association: protein-protein complex associations by identification of protein in complex recovered using IP-MS
Measurement: protein complex by immuno-precipitation followed by mass spectrometry

Genes (65):
- CKAP5 (cytoskeleton associated protein 5)
- RPLP0 (ribosomal protein lateral stalk subunit P0)
- EEF1A2 (eukaryotic translation elongation factor 1 alpha 2)
- RPS19 (ribosomal protein S19)
- FLNA (filamin A)
- CSTF3 (cleavage stimulation factor subunit 3)
- PABPC4 (poly(A) binding protein cytoplasmic 4)
- LYZ (lysozyme)
- HSPA5 (heat shock protein family A (Hsp70) member 5)
- TUBA1C (tubulin alpha 1c)
- SLAIN2 (SLAIN family member 2)
- HSPA6 (heat shock protein family A (Hsp70) member 6)
- HSPA2 (heat shock protein family A (Hsp70) member 2)
- HSPA1L (heat shock protein family A (Hsp70) member 1 like)
- MYH9 (myosin heavy chain 9)
- HSPA1B (heat shock protein family A (Hsp70) member 1B)
- MYL6 (myosin light chain 6)
- EEF1D (eukaryotic translation elongation factor 1 delta)
- DCD (dermcidin)
- EEF1A1 (eukaryotic translation elongation factor 1 alpha 1)
- HSP90AA1 (heat shock protein 90 alpha family class A member 1)
- NUMA1 (nuclear mitotic apparatus protein 1)
- IMPDH2 (inosine monophosphate dehydrogenase 2)
- LMNA (lamin A/C)
- HNRNPC (heterogeneous nuclear ribonucleoprotein C)
- CSTA (cystatin A)
- RUVBL1 (RuvB like AAA ATPase 1)
- YBX1 (Y-box binding protein 1)
- CSTF1 (cleavage stimulation factor subunit 1)
- CSTF2 (cleavage stimulation factor subunit 2)
- CDSN (corneodesmosin)
- URB1 (URB1 ribosome biogenesis factor)
- H2AC7 (H2A clustered histone 7)
- HSP90AB1 (heat shock protein 90 alpha family class B member 1)
- RIF1 (replication timing regulatory factor 1)
- THSD1 (thrombospondin type 1 domain containing 1)
- SH3GLB2 (SH3 domain containing GRB2 like, endophilin B2)
- HSPB1 (heat shock protein family B (small) member 1)
- EPRS1 (glutamyl-prolyl-tRNA synthetase 1)
- TUBB4B (tubulin beta 4B class IVb)
- DSP (desmoplakin)
- HSPA8 (heat shock protein family A (Hsp70) member 8)
- TOP2A (DNA topoisomerase II alpha)
- TUBB2A (tubulin beta 2A class IIa)
- GCN1 (GCN1 activator of EIF2AK4)
- CCDC43 (coiled-coil domain containing 43)
- P4HB (prolyl 4-hydroxylase subunit beta)
- ENAH (ENAH actin regulator)
- RUVBL2 (RuvB like AAA ATPase 2)
- TUBA3E (tubulin alpha 3e)
- TUBB (tubulin beta class I)
- POF1B (POF1B actin binding protein)
- UBQLN4 (ubiquilin 4)
- RPL13 (ribosomal protein L13)
- BRCC3 (BRCA1/BRCA2-containing complex subunit 3)
- FIP1L1 (factor interacting with PAPOLA and CPSF1)
- PCBP1 (poly(rC) binding protein 1)
- RPS8 (ribosomal protein S8)
- TJP2 (tight junction protein 2)
- ACTG1 (actin gamma 1)
- YWHAB (tyrosine 3-monooxygenase/tryptophan 5-monooxygenase activation protein beta)
- HSP90B1 (heat shock protein 90 beta family member 1)
- SMARCE1 (SWI/SNF related BAF chromatin remodeling complex subunit E1)
- POFUT1 (protein O-fucosyltransferase 1)
- CSTF2T (cleavage stimulation factor subunit 2 tau variant)
